Organism: Aspergillus nidulans FGSC A4
Source: Gene Ontology annotations
Aspect: cellular component
Evidence codes: IBA biological aspect of ancestor; IEA electronic annotation

Genes annotated directly (2):
- ANIA_04162 (TPR domain protein): part of, IBA
- ANIA_05588: part of, IEA

GO term: i-AAA complex
Protease complex of the mitochondrial inner membrane whose catalytic residues lie on the intermembrane space side of the inner membrane; involved in mitochondrial protein turnover. Contains a subunit belonging to the AAA family of ATP-dependent metalloproteases.
Identifier: GO:0031942
Parent terms: is a inner mitochondrial membrane protein complex
